# PC(14:0/22:6(4Z,7Z,10Z,13Z,16Z,19Z))

Organism: Homo sapiens
Source: Harmonizome dataset HMDB Metabolites of Enzymes
Set type: metabolite
Association: protein-metabolite associations by manual literature curation
Measurement: association by literature curation

Genes (77):
ABCB4, APOA5, ARFGAP1, ATP10A, ATP10B, ATP10D, ATP11A, ATP11B, ATP11C, ATP8A1, ATP8A2, ATP8B1, ATP8B2, ATP8B3, ATP8B4, ATP9A, BDH1, CEPT1, CHKA, CHPT1, CLC, LCAT, LPCAT1, LPCAT2, LPCAT3,
LRAT, LYPLA1, LYPLA2, MOGAT2, PCTP, PCYT1A, PCYT1B, PEBP1, PEBP4, PEMT, PITPNA, PITPNB, PITPNM1, PITPNM2, PITPNM3, PLA2G10, PLA2G12A, PLA2G12B, PLA2G15, PLA2G1B, PLA2G2A, PLA2G2C, PLA2G2D, PLA2G2E, PLA2G2F,
PLA2G3, PLA2G4A, PLA2G4B, PLA2G4C, PLA2G4D, PLA2G4E, PLA2G4F, PLA2G5, PLA2G6, PLB1, PLCD3, PLD1, PLD2, PLD3, PLD4, PLD6, PLSCR1, PLSCR2, PLSCR3, PLSCR4, PLSCR5, PLTP, PNPLA6, PTDSS1, SCGB1A1,
SGMS1, SGMS2

Link: http://www.hmdb.ca/metabolites/HMDB07892
